regulation of germinal center formation
Sus scrofa, Gene Ontology annotations

Any process that modulates the frequency, rate, or extent of germinal center formation.

Identifier: GO:0002634
Parent terms: is a regulation of adaptive immune response based on somatic recombination of immune receptors built from immunoglobulin superfamily domains; is a regulation of anatomical structure morphogenesis
Regulates: regulates germinal center formation
Child terms with annotated genes: negative regulation of germinal center formation (2)
Aspect: biological process
Evidence codes: IEA electronic annotation; ISS sequence or structural similarity

Genes annotated directly (3):
- RC3H1 (ring finger and CCCH-type domains 1): involved in, IEA
- TNFAIP3 (TNF alpha induced protein 3): involved in, IEA
- MEF2C (myocyte enhancer factor 2C): involved in, ISS

Further genes annotated to more specific terms (1):
FOXJ1
